IL20RB-AS1
Homo sapiens, miEAA, NPInter precursor

microRNAs (2):
- hsa-mir-107
- hsa-mir-6838
